Organism: Homo sapiens
Source: Harmonizome dataset DISEASES Text-mining Gene-Disease Association Evidence Scores 2025
Set type: disease
Association: gene-disease associations from automated text-mining of biomedical literature
Measurement: association by text-mining

Genes (1410):
PRTN3, MPO, CRP, TNF, IL6, CD4, IL1B, IFNG, CD8A, IL17A, ALB, IL10, IL1A, ADA2, IFNA1, ACE, ACE2, F3, CXCL8, HLA-B, IL2, C3, F2, MEFV, TNFSF13B,
IL4, TRIM21, IL5, HLA-DRB1, CCL2, ELANE, IL18, ICAM1, CD68, GPT, VWF, IFNA2, CSF2, ITPKC, RBP3, C5AR1, CD19, IFNA17, IFNA4, CXCL10, TGFB1, IFNA10, IFNA21, IFNA6, IFNA8,
IFNA7, IFNA5, IFNA13, IFNA16, IFNA14, VCAM1, SERPINC1, APOH, FCGR3B, CTLA4, TLR4, FOXP3, CSF3, CKM, CKMT2, CKMT1B, CKB, ERAP1, NLRP3, SELE, FCGR3A, SSB, MOG, REN, CTSG,
IL13, TLR2, TLR9, CD28, IFNB1, THBD, TNFAIP3, SERPINA1, FCGR2A, PADI4, IL23R, SELP, PTX3, LTF, CD80, CD40LG, CD40, CCL3, IL22, PTPRC, NPPB, IFIH1, PTPN22, TNFRSF10A, AGT,
CD86, CCL5, TLR7, SRSF6, PLA2R1, BPI, IL1RN, PLAT, C4A, MMP9, TNFRSF1A, ITGAM, CASP1, NFKB1, ITGB2, NOD2, PRF1, PLG, FIP1L1, TMPRSS2, UBA1, JAK1, CFP, STAT1, HP,
IL33, EDN1, STAT3, IL12RB2, SERPING1, STAT4, CD27, SELL, SNRNP70, PF4, HLA-A, CD163, IL7, MBL2, NCAM1, CD274, MYD88, IL2RA, IL15, JAK2, CXCL9, HMGB1, IL6R, DNASE1L3, INS,
ITGAX, CXCR3, ADAMTS13, B2M, CXCL13, SERPINE1, KLRC4, PDCD1, HLA-C, TPO, GZMB, CD5, CD34, CAMP, RNASE3, ELN, TLR3, ENO1, IL1R1, PECAM1, FN1, ADA, SDC1, GPT2, PIK3C2A,
IL17F, HLA-DQA1, CCL4, TG, ATP12A, ATP4A, STING1, PXDN, MASP2, TBX21, PXDNL, CD38, CXCL1, C1S, MTHFR, HLA-DQB1, RO60, FCGR2B, IL9, C4B, HSPD1, CFH, CR2, CD52, TYK2,
CCR6, CD69, MMP3, CCL11, APOE, MVK, PSTPIP1, CXCR5, S100A12, SYK, CCRL2, LAMP2, LGI1, CCR7, KNG1, TNFRSF25, CCR5, LCN2, POMC, IL3, C1R, BLK, MBP, FCAR, CD1C,
DOCK8, TNFRSF13C, CD177, FCGR1A, NLRC4, CD1D, MTOR, PDE4A, IFNAR1, AKT1, IL7R, CD46, FASLG, TNFRSF13B, AZU1, IRF3, SAA1, ICOS, CCL20, CCR1, CCL17, CNTNAP2, MORC3, GAPDH, NOS3,
PF4V1, ERAP2, CCR2, PNMA2, DNASE1, CD1B, JAK3, UBAC2, EXOSC10, IL37, MB, CD1E, TLR8, LTA, C3AR1, HLA-DQA2, CD55, ITGAL, CD59, ACTB, HLA-DPB1, SAA2, CD1A, CYBB, SAG,
CX3CL1, EPO, RNASE2, MME, S100A9, IRF5, C5, IL12RB1, CCL26, KLRK1, AGER, BCL2, SELPLG, MYOM2, CASP3, CCR3, CEACAM8, TIMP1, ANGPT2, PIK3CD, CD2, TLR5, C5AR2, PDGFRA, CXCL11,
CD276, DNAJA2, RAG1, SAMHD1, FURIN, CXCL12, MX1, AMPH, PIK3CG, CXCL2, CX3CR1, BTK, CXCR4, IL5RA, TFPI, LOC102723407, WAS, NELFCD, CXCR2, F7, CD83, IRF7, CGAS, MMP2, TNNI3,
CDH5, PIK3CB, DPYSL5, BCR, CP, SH2D1A, FAS, TRIM33, PTH, COL18A1, FUT4, BCL6, TNFRSF8, ERVW-1, CFHR1, THSD7A, PIK3CA, CD22, NLRP12, TNFRSF1B, TLR1, STAT5B, IL17RA, GSDMD, TNFSF11,
MUC1, H3C12, H3C13, HAVCR1, GATA3, TSLP, H3-5, H3-4, AGTR1, NLRP1, DYNLT1, ADAM17, APOL1, PPBP, H3-3B, CNOT11, IRAK1, AIM2, JUN, IL32, MASP1, PTGS2, RORC, CFB, SPP1,
ISG15, FGF2, RCVRN, EGF, CSF1, STAT5A, EPX, CCL7, ARPC1B, IL36R, CR1, SERPINB1, HIF1A, NOD1, IRF8, B3GAT1, ITGA2B, IL36RN, MYH14, CD44, MMP1, MIF, KIT, SLC26A5, AIRE,
TNFSF12, CST3, GAD2, CD79A, EDNRA, RNASEH2C, CHI3L1, FCN1, BIN1, MMP8, FGF7, STAT2, RNASEH2A, SRC, IRF1, IL4R, RNF213, IL21, NFKBIA, RNASEH2B, RAG2, CYP3A4, CCL19, FCGRT, F8,
DPP4, TREX1, ITGB3, CFI, IL23A, PDGFRB, TPMT, IRF4, SCARB1, IL18BP, TRAF6, TTR, COL17A1, BSG, KDR, IL26, KIR3DL1, CXCL5, ANXA5, MRC1, FGF10, MAG, FGF20, IL3RA, FGF6,
FGF17, FGF8, FGF16, FGF22, IDO1, CTSS, CCL21, STAT6, CD209, PROCR, FGF5, FGF18, FGF9, FGF3, CENPB, FGF4, SIGLEC8, APP, TP53, GP1BA, ERV3-1, HAVCR2, TREM1, SIGLEC1, SCARB2,
UNC13D, TOR1A, SOCS1, MAPK3, ZAP70, CXCR1, ERVFRD-1, PLCG2, SFTPD, ENTPD1, IL21R, AVP, FCN2, A2M, LEP, SLAMF1, OTULIN, CD36, PRL, APOB, HLA-DPA1, H2BC21, IL10RA, LGALS3, CD7,
APOA1, PSMB8, HMGCR, CD6, HAMP, CFHR5, CCL22, ANGPT1, TGM2, PPIG, LAG3, NEFL, TGFB2, IL1R2, IL31, KLRD1, HLA-E, KLRC1, CTSL, ITGAE, RIPK1, SPN, LOC102723996, CLEC6A, IL18R1,
IL11, TBK1, IL1RAP, CD81, IRAK4, CASP8, IL2RB, CLEC7A, TSHR, HLA-G, ENG, TFRC, LPIN2, OCA2, SERPINF2, IGF1, KLRB1, VTN, MAVS, GFAP, IFNGR1, HMOX1, LACC1, TSPO, DSG1,
PDCD1LG2, SMAD3, AMBP, CEACAM5, IFIT1, CARD14, IL38, LRBA, ANXA1, SAA4, AIF1, FLT1, FAM167A, MUSK, ADIPOQ, TAC1, XDH, IKBKG, AOC3, DPP10, ITGA4, OCLN, IFNAR2, NGF, SULT1A3,
EFNB2, MAF, DSG3, SAA2-SAA4, CARD9, PGF, IL2RG, ORM2, MMP12, IL6ST, ABL1, TNFSF4, ICOSLG, CALR, EGFR, CMA1, ORM1, PYCARD, MSN, CCL18, CLU, TEK, PRSS2, SOCS3, NRP1,
CYCS, OGA, CFHR3, ARG1, LCK, DNASE2, THPO, TLR6, NPHS1, HSPA4, THBS1, LILRB3, SULT1A4, FCER1G, TIA1, FUT2, NCF1, TNFRSF4, UMOD, PPARG, LDLR, GNLY, IFI44L, TET2, OAS1,
IL19, CD63, IL33R, IGLON5, PGM3, GIMAP4, CLEC4C, GPX3, GPX7, MLKL, NT5E, FBN1, ADAR, FBL, LYN, DPP6, OSM, PIK3C3, STXBP2, GPX2, WDR1, FCRL3, GPX8, RIPK3, BANK1,
COPA, GPX6, TJP1, TNIP1, IDO2, GPX5, CCL24, CCL8, IFNL3, RELA, IFI16, TNFRSF11B, RIPK2, RSAD2, ITIH4, IL16, NOS2, REL, MCAM, MICB, IFI27, IFNL1, NOTCH3, ICAM3, FCN3,
DST, AFP, RETN, NR3C1, CTSB, RETNLB, BRAF, IL25, ANXA2, DHFR2, CTSC, KIR2DL1, ENO2, RHOA, LAMP1, DNAH8, CD33, ESM1, NPHS2, ALK, ACR, CXCL16, STX11, KIR2DL3, SERP1,
GTPBP1, CCN2, CD24, PADI2, ICAM2, CTNNB1, THY1, LILRA6, DHFR, F2R, CLC, SPI1, CSF1R, PRDM1, IL27, ANPEP, CD70, CCDC180, PRG2, ACTA1, PAX5, TIGIT, ACKR2, SERPINF1, KITLG,
AGBL2, DEFA1B, PTGDR2, AHR, F10, TYROBP, S100B, HLA-DRA, SH2D3A, DHX58, AICDA, NOTCH1, PIGR, SUMO4, TIMP2, CISH, IRF9, CDC42, C1QA, XIAP, KIR3DL2, MEST, UBASH3B, CYP2C9, COL3A1,
ATG16L1, TNFRSF9, HARS1, PSMB9, WDR11, TNFRSF18, FLG2, MMP7, VAV1, TNFSF10, ALDH7A1, SNCA, IL18RAP, PLAU, CCL27, TAB2, IFI44, FLG, DUSP1, CHUK, H2AC20, ERBB2, IL24, PSMA3, NOTCH4,
LRP2, BACH2, TXNDC9, H4C6, IFNGR2, IKZF1, AAK1, MYC, NR3C2, JAG1, G6PD, ITGB1, HGF, AGTR2, COL4A3, ETS1, FPR1, SERPINA3, SLC5A2, PCNA, PRSS3, C1orf141, IFIT3, APCS, PSIP1,
PRSS57, P2RY12, SIRT1, ZIC4, SEPSECS, GIMAP2, IKBKB, H2AC18, C1QBP, NCR1, KLKB1, FPR2, TGFBR2, CXCL6, TNFSF13, H4C7, PSMB4, LGALS9, GATA2, ACTA2, H6PD, DEFA1, CADM1, SMAD2, EIF2AK2,
PTPN11, CD58, MADCAM1, PON1, CCL13, ITGA2, CD247, EGR2, IL17RC, CALM3, GZMA, NFASC, DEFA4, GP6, USP18, PDE5A, DGKE, MPL, IL27RA, LILRB2, ESR1, CXCR6, TGFBR1, SLC2A1, CD226,
LPCAT3, MUC5B, MAPT, TRADD, C1QB, CCR8, PTGS1, HLA-F, CDH17, OLR1, AGBL3, FOS, DEFB4A, PTPN2, LYST, CD207, ITK, FGA, RBCK1, CALML5, CALML4, IFNK, KLHL33, PPP1CA, PCSK9,
LRG1, EPRS1, PDGFB, CSF3R, IL17C, CPB2, COL4A1, CALML3, DNAL1, SST, KLRG1, TRIM39, ACP5, EFNB3, DNMT3A, CLDN5, NCR3, ARG2, CALML6, BDNF, IFNL2, CCL23, CAV1, GCG, S100A8,
CA2, TRAF3, RNF31, ATG5, DUOX1, ACKR1, FLT3, C1GALT1, TNFSF15, SMPDL3B, TNFRSF12A, CD47, TNFRSF10B, IRGM, SLC11A1, NFKB2, PSORS1C1, FCER1A, NELL1, NCF2, CASP9, UNC93B1, FCRL5, NFE2L2, CFHR2,
SPTAN1, RAB27A, JRKL, CTRL, COLEC11, FCRL4, LCP2, IFNE, SOX1, CLDN1, EDNRB, TBL1X, PLA2G7, NPPA, RAC2, TIRAP, NAMPT, GP2, ESAM, KLRC2, BAX, PELI1, GAS6, LGALS9B, CLEC4M,
ASXL1, MRAP, LGALS9C, PRNP, LTB4R, TGFB3, NFATC2, DNTT, IL10RB, TGFA, CLDN7, EOMES, CXCL3, CD74, UCHL1, KCNA3, CEBPB, HSPB3, TNFRSF17, ADAM10, NUDT15, IKBKE, NFATC1, PI3, CIITA,
LILRB1, HSP90AA1, ADM, MICA, BATF, AP1S3, P2RX7, CYSLTR1, SLCO2A1, CD3E, VIP, SH2D3C, S100A1, TTN, FCER2, GLA, CNTN1, NAALADL2, ENHO, TRIM39-RPP21, DHODH, F9, NF1, TRAF1, TREML1,
PTEN, TXK, RNF39, HLA-DRB5, ATRAID, HDAC9, CD72, IMPDH2, HSP90AB1, SH2B3, PRKACG, HLA-DQB2, SIRPA, MMP13, CLEC5A, C1GALT1C1, BTLA, XBP1, HARS2, FABP1, APOM, LY96, CFTR, CLEC1B, PRKACA,
TRIM24, CD9, DUOX2, VEGFB, SYNPO, CREB1, RALGAPA1, PIGA, MAGT1, CSK, IL15RA, BMPR2, GP9, RUNX1, NUP210, PRKACB, HPRT1, AXL, PPIA, CDR2, STUB1, MAPK14, SIGIRR, CNTF, JCHAIN,
TRIAP1, LOX, CORO1A, LSM2, FGF23, BPIFA2, PROS1, CYBA, HLA-DMA, CCL3L1, DEF6, NCF4, NOX4, EXOSC9, HBEGF, FGFR1, PRKCD, HSPA8, FADD, AHSG, CDH1, BCL2L1, DEFB1, F11R, CLEC4E,
ACKR4, RHO, ALCAM, IFITM3, MAPK8, IFITM1, CARD11, CCR9, F5, LBP, RELB, ASPG, FOXO1, PTK2B, SNRPD1, IFIT2, FYN, TRNT1, AKR1B1, LRRC32, PTPRJ, POSTN, BECN1, DFFA, OAS2,
PROM1, APLP1, CCR10, GYPC, MAP2K1, TXN, LPA, EZR, STIM1, BGLAP, TRAF3IP2, C1QC, HSPA5, ACHE, FGF13, IL17D, GYPA, KCNN3, CTRB2, S1PR1, UBA7, LTB, CPVL, POLR3A, CYP2C19,
SERPINA10, NCR2, SIGLEC9, CTRB1, COL1A1, NKRF, H1-0, HCK, KLK3, CCDC25, CNTNAP1, VEGFC, DNER, TNFRSF14, LTA4H, TLR10, ALPL, LIF, ACAN, MMEL1, C2, SP100, FCRLA, OLFM4, TYR,
KRT7, LILRA2, FLT3LG, SCGB1A1, TRAT1, CCND1, CCL1, CFHR4, DKK1, ABCA1, PLAUR, PODXL, VSIG4, PDPN, CD93, CRH, ORAI1, TREM2, CA6, MERTK, ANXA8, TNNT2, ENPP3, SHARPIN, BCHE,
NRAS, ADORA2A, GSN, CD244, IL17B, PSMG2, NOX1, BTNL2, PGM1, GDF15, CHIT1, NAALADL1, PSEN1, ATM, SLPI, CFD, EGR1, CASP5, GZMK, NAIP, ABCB1, LRP1, BGN, IL22RA1, ECE1,
GATA1, SLC29A3, SAE1, UBASH3A, LY6E, LSM11, CSF2RA, WT1, TNFRSF6B, GC, WIPF1, MAPK1, TRAF5, BCL2L11, MAOB, PLSCR1, TGFBR3, IL17RB, KLF4, PADI3, P4HA2, ARPC1A, ASZ1, CYP2D6, KRAS,
ADGRE2, KL, CYP27B1, RPE65, PPARA, CEACAM1, IFNW1, NTRK1, NLRC5, GPI, IGFBP7, JAM3, RPS9, MYH11, KIR2DL4, EMB, ST6GALNAC2, LTBR, TOR1B, POMP, S100A7, POTEF, F11, PDGFA, RDX,
IFNLR1, GSR, HPX, TICAM1, AFF2, NLRP6, CASP4, CD79B, MAOA, TIMP3, DEFB103A, EIF2AK3, ECE2, VEGFD, CFLAR, FOLR2, CD200, LNPEP, SGTB, CD3D, IFI6, RXRB, IRAK3, CHIC2, SOD2,
PEPD, INF2, SCIN, TLN1, ADO, HSPG2, MMP14, AREG, MGP, PKM, PANX1, NCOA5, FGB, TXNIP, EPAS1, AGRN, NOS1, TRIM45, PTGER4, ANXA11, ANKRD20A1, SLAMF6, CASP10, LTC4S, CTSD,
PTPN6, ACTN4, IL12B, AARS2, SMTN, CTSK, ANTXR2, MAP3K7, PLXNB2, GUSB, HSP90B1, TYRP1, PTAFR, ITPR3, CFL1, FLNA, DNMT1, COL4A2, COL4A4, SYP, IL17RE, BDKRB1, MMP10, MALT1, LGALS3BP,
GNRH1, TPM1, CD2AP, CARMIL2, S100A4, ZNF341, ALOX5, TAPBP, HLA-DOA, NTAN1, TARDBP, GOT2, NT5C1A, DEFB4B, S1PR2, SLAMF7, DEFA3, CCL25, MAPK13, PSEN2, GHRL, GJA1, SERPIND1, TIMP4, MAPK12,
GLS2, RASGRP1, IDH1, IL36A, SOD1, TRIM31, DCN, DLL4, ATF3, SSNA1, GPHA2, DNASE1L1, EGLN1, BCL10, EXT1, KLF2, PLCG1, OASL, VCL, INSM2, TNFRSF21, UBE2L3, RUNX3, MNDA, RABIF,
ITPR1, FGF1, CD84, HSPB1, GDNF, EGLN2, RNASEL, TMEM9B, UBTF, XPR1, GRM5, MCL1, CYP1A2, AMH, TNFSF14, CD160, INPP5D, PIK3R1, GIMAP1, BLNK, EXT2, CANX, GPNMB, HSPA1B, CLEC16A,
MPPE1, SRSF2, CEBPE, PSTPIP2, CDKN2A, PCSK5, TRPV1, NLRP7, CAPN5, RTN4IP1

Gene set: Vasculitis
A vascular disease that is characterized by inflammation of the blood vessels. (Human Disease Ontology, DOID_865)
